Organism: Dictyostelium discoideum
Source: Gene Ontology annotations
Aspect: biological process
Evidence codes: IBA biological aspect of ancestor; IEA electronic annotation; IMP mutant phenotype

Genes annotated directly (4):
- canA (CaM-dependent protein phosphatase, catalytic subunit): involved in, IMP PMID:23686520; IEA; IBA
- cnbA (CaM-dependent protein phosphatase, regulatory subunit): involved in, IMP PMID:16512895; IBA
- cnbB (calcium-binding EF-hand domain-containing protein): involved in, IBA
- DDB_G0281975 (hypothetical protein): involved in, IEA

GO term: calcineurin-mediated signaling
Any intracellular signal transduction in which the signal is passed on within the cell by activation of a transcription factor as a consequence of dephosphorylation by Ca(2+)-activated calcineurin. The process begins with calcium-dependent activation of the phosphatase calcineurin. Calcineurin is a calcium- and calmodulin-dependent serine/threonine protein phosphatase with a conserved function in eukaryotic species from yeast to humans. In yeast and fungi, calcineurin regulates stress signaling and cell cycle, and sporulation and virulence in pathogenic fungi. In metazoans, calcineurin is involved in cell commitment, organogenesis and organ development and immune function of T-lymphocytes. By a conserved mechanism, calcineurin phosphatase activates fungal Crz1 and mammalian NFATc by dephosphorylation and translocation of these transcription factors to the nucleus to regulate gene expression.
Identifier: GO:0097720
Synonyms: calcineurin-mediated signalling
Parent terms: is a calcium-mediated signaling
